GO term: negative regulation of meiotic cell cycle
Species: Candidozyma auris
Database: Gene Ontology annotations
Description: Any process that stops, prevents or reduces the rate or extent of progression through the meiotic cell cycle.
Identifier: GO:0051447
Synonyms: down regulation of progression through meiotic cell cycle; down-regulation of progression through meiotic cell cycle; downregulation of progression through meiotic cell cycle; negative regulation of meiotic cell cycle progression; negative regulation of progression through meiotic cell cycle
Parent terms: is a negative regulation of cell cycle; is a regulation of meiotic cell cycle; is a negative regulation of reproductive process
Regulates: negatively regulates meiotic cell cycle
Child terms with annotated genes: negative regulation of sexual sporulation resulting in formation of a cellular spore (1); negative regulation of meiotic nuclear division (2); negative regulation of meiotic cell cycle phase transition (3)
Aspect: biological process
Evidence codes: IEA electronic annotation

Genes annotated directly (2):
- B9J08_003856: acts upstream of or within, IEA
- PDE1 (3',5'-cyclic-nucleotide phosphodiesterase PDE1): acts upstream of or within, IEA

Further genes annotated to more specific terms (3):
MEC1, B9J08_001348, B9J08_005136
